Gene list: hsa-miR-548j
Species: Homo sapiens
Database: Harmonizome dataset TargetScan Predicted Nonconserved microRNA Targets
Description: microRNA 548j. microRNAs (miRNAs) are short (20-24 nt) non-coding RNAs that are involved in post-transcriptional regulation of gene expression in multicellular organisms by affecting both the stability and translation of mRNAs. miRNAs are transcribed by RNA polymerase II as part of capped and polyadenylated primary transcripts (pri-miRNAs) that can be either protein-coding or non-coding. The primary transcript is cleaved by the Drosha ribonuclease III enzyme to produce an approximately 70-nt stem-loop precursor miRNA (pre-miRNA), which is further cleaved by the cytoplasmic Dicer ribonuclease to generate the mature miRNA and antisense miRNA star (miRNA*) products. The mature miRNA is incorporated into a RNA-induced silencing complex (RISC), which recognizes target mRNAs through imperfect base pairing with the miRNA and most commonly results in translational inhibition or destabilization of the target mRNA. The RefSeq represents the predicted microRNA stem-loop. [provided by RefSeq, Sep 2009] (NCBI Entrez Gene Database, 100313914)
Link: http://www.targetscan.org/cgi-bin/targetscan/vert_70/targetscan.cgi?mirg=hsa-miR-548j
Set type: microRNA
Association: target gene-microRNA associations predicted using nonconserved miRNA seed sequences
Measurement: association by computational motif search

Genes (734):
SLU7, UEVLD, PARD3, ACADL, RBBP8, AP4E1, OPN1SW, CYP3A7, MSANTD4, RALA, CCNY, GSTCD, SF3A1, SPDYE3, CYBRD1, ADAM30, BTLA, CD163, NDUFA7, ZNF792, ADAMTSL5, MGARP, ZNF506, CPSF2, AGTR1,
ADH5, ATM, STEAP4, C5orf24, C1QTNF9, CHST7, SMC6, CCDC47, ZNG1C, INSIG2, ZNG1A, ZNG1B, ZNG1E, ZNG1F, FBXO33, EDIL3, GULP1, ZNF680, MFN1, NR2C1, MAVS, TRAM1L1, PARP4, XAGE2, NOS2,
PIWIL3, EFHC2, MARCHF6, MDFIC, SMAD5, JAK2, AKIRIN1, DRAM2, CDCA3, C5orf22, ZNF184, FAM221A, PRLR, CMPK2, CD5L, AK3, MYOZ2, SNX16, ALG11, TMEM65, PRKG1, ECPAS, CPD, RNF149, RIOX2,
COQ6, CFAP44, ZDHHC2, KIAA1586, NUP50, NUP54, PAQR9, AFDN, MPHOSPH8, HNRNPA3, STOML3, C3orf80, PIWIL1, BBS10, LURAP1L, SYT11, KL, STIM2, SPDYE1, MZT1, REG3G, CLDN16, SPDYE6, RAD54B, CDK6,
DEFA6, MIER1, ZNF649, RAB27B, NENF, RIMOC1, DIRC1, LIPA, FYB2, C21orf91, PRKACB, BRIX1, CLDN12, UTP3, ASB3, F5, AQP3, RAPGEF4, LYPD3, MMUT, RFC3, ORC5, GUCY1A1, ITGAM, CDCA4,
TRUB1, THAP1, MED29, TTPA, PRPF39, HPGD, KIF20B, CREB1, ADIPOQ, FGG, PCDHB9, SORCS1, SESTD1, CENPQ, MAPKAPK5, CCDC179, ZNF326, ING1, ACAT2, ZMYND11, PDCD5, LVRN, SNX15, PHOSPHO2-KLHL23, ZNF322P1,
DIPK1A, FMO5, CCDC137, KLHL23, TNFSF10, SLC30A7, CCSER1, RO60, YPEL2, ANKRD26, ADAMTSL3, CHST9, INSIG1, RGPD5, SGTB, DNAH8, ZNF124, RGPD6, PDLIM5, SRP9, SANBR, TM6SF1, B3GALNT1, B3GALT5, TRIM36,
GABPB1, METTL6, IKBIP, TMEM64, LRRC7, CABCOCO1, TPRG1, FCRL2, ZNF273, SHISAL2B, FGFR1OP2, FAM50B, KRT222, TNFRSF21, RBM24, HLA-G, NRCAM, PHF8, C3orf38, HOXD13, PCMT1, NRG4, XPNPEP1, ETNK1, MAIP1,
NUGGC, TRIM15, RGPD8, TNIP2, HERPUD1, TFDP3, DUT, PCDH9, LACTB, SCML1, FGF12, C9orf72, PTGR2, PDAP1, PCNP, NVL, CLVS1, N4BP2, SOX7, MEIOC, SEC22C, XCL2, CHN1, KRT28, PHYHIPL,
TMEM242, ZNF239, CAGE1, DPYS, SLC22A10, VLDLR, GTF3C3, DCTN6, LIG3, ZRANB3, PARD6G, LSM14A, HNF4G, SLFN5, MYLK4, KNSTRN, RNF146, DNAJB4, GRIK2, BTBD7, ZNF624, SASS6, CACNB4, SUPT3H, GPR160,
GFPT1, TMEM69, GORASP2, MTA1, CAMK4, TVP23C, DHRS7, ZNF23, ERLIN2, CD9, PTPRG, PEX3, AHCTF1, ZNF80, ZC3H11A, CHSY3, IFNL1, ATRX, ME1, PPIL6, ERCC6L2, TIAM2, ZNF736, KDM7A, FAM135A,
TMX1, ATP11A, TDP2, COMMD2, OTUD5, XCL1, CSGALNACT2, CDO1, CSTB, G3BP1, PROK2, STAT1, RAB39A, USP48, ZFP91, ACSL4, MIPOL1, TOMM20L, MARCKS, PRDX6, ZBTB11, ALDH3A2, SACS, GRM5, MS4A12,
MTCP1, SMARCE1, VSIG1, THAP6, ZKSCAN7, FBXL3, FAM161A, MROH9, ERBB2, HIPK1, DDX46, SPACA1, ZCRB1, NCOR1, ZNF468, FSIP1, AKAP8, LRP2, GTF2H3, SCCPDH, KREMEN1, PECR, DIAPH3, VPS41, ADAMDEC1,
DNAJC10, STEEP1, CDC14A, GPSM2, IGF2BP3, CYSLTR2, LINC02909, PRKRA, CNTN5, UNC45B, ADAM18, CYP20A1, ZNF501, ABCB11, PBK, ADSS2, NRK, TMEM258, ARHGEF38, SPINK5, AKAP11, CWC22, SCARF1, SNX14, UGT2B7,
POLI, WNK3, EFCAB13, SNCA, FDFT1, ANKRD20A4P, SAV1, ANKRD20A2P, ABI3BP, ECHDC1, ANKRD20A1, MTX2, MSR1, KRT24, TPMT, PARP12, IQCJ, PCDH10, PGAM1, RFTN2, CFDP1, CDY1B, GOLGA7, SMIM10, CAMLG,
CLCC1, APLF, PARPBP, HEMGN, SOX30, GPR171, PAK1IP1, AIDA, EVI2A, HSPB8, RAD51AP1, COL11A1, KRT15, SVIP, SCAMP1, SHISA3, SCN7A, PLEKHH2, CYP7B1, CSTF2T, C4orf33, SERPINB2, PURG, PABPC5, PAFAH1B2,
MIS18BP1, MBIP, C6orf118, NHLRC3, PRIMPOL, DCK, STEAP2, MTHFD1, GJB7, TSNAX, RNF138, PRKAG2, CDY1, PTPRR, SKIL, BOD1L1, CDV3, RAD1, MTMR8, MEX3D, LRRC75A, TRIM37, DPY19L2, CFAP210, CCL26,
SYNJ2BP, HEY1, OR4C11, PPEF2, MTFR1, NUFIP1, HLTF, LRRC42, DPY19L4, ABCA8, DISC1, PSMC2, RNF111, CCNB1, SYNM, WBP4, ZBED11, BPTF, CANT1, RPS23, CD109, FAM20A, PCDHB10, MEAF6, GOLGA5,
CLDN8, TUSC1, ZNF572, ARRDC4, SERINC5, SLC7A1, SBF2, MSH2, ERG, CHIC2, FOXJ3, WDR82, FAM114A2, DONSON, TSPYL6, DIP2B, PLAGL2, PAPLN, SPDYE5, OIP5, CXCL11, ZRANB2, FAM174A, MTMR12, THOC2,
HSF2BP, ZNF492, PYROXD1, ADAMTS2, MTM1, PGAM4, ZNF28, AP1AR, XKR4, RNASEH2B, ZMYM1, APOBEC3G, CBFB, EXPH5, C10orf90, OMA1, IRF2BP2, KIF15, EXOSC7, EMP1, FZD6, BMERB1, NMNAT1, PRKAA2, SLAIN1,
DCAF8L1, HNRNPM, PLAG1, BRWD1, NALCN, UGT8, INPP5A, OXNAD1, TM9SF1, RFPL2, CA8, ZNRF2, RCN2, LRRC34, SPATA6L, TP53INP1, SETD3, BTBD18, RFX7, LRRC58, SDC2, MARCHF7, ZNF765, CLDND1, CKAP4,
FNDC7, JHY, FERMT3, ENPP4, SMC4, ELK3, TAT, HLA-A, CHORDC1, TPM1, SELENOT, ZC3HAV1L, PLPP6, PLEKHA1, NABP1, PLPPR5, CKS2, ZNF280B, UTRN, DCAF13, SLC9A2, CLEC2D, METTL15, DHRS1, PARP9,
BBOX1, TRAM1, TMEM161B, TRPC5, NKAIN3, ITCH, ISM1, PYHIN1, UBQLN2, RAB3GAP2, PSMB5, TBC1D32, OGN, ZBTB20, MFSD6L, ZNF117, BZW1, PPIC, CEP83, ADAMTS1, RNF128, APOL4, KCNC2, IRX5, ME2,
CCN3, CIP2A, PRDM5, PREPL, HPSE, CAPN2, EFCAB5, TSFM, SH3D19, FMR1NB, EPHA3, LEPROT, EPB41L5, FBXO28, CCP110, CACNG3, ODAPH, STK24, TMEM200A, UGT1A10, ANKRD30B, PDE8B, ERCC6L, MACIR, UGT1A3,
UGT1A1, G2E3, UGT1A7, UGT1A6, UGT1A5, UGT1A4, UGT1A9, MAP3K20, USP36, RHPN2, FMNL2, LCOR, ABCC4, ETFBKMT, HDIP1, DDB1, TNFAIP8, UGT1A8, KCNJ2, DCDC2, SGPP1, IQCE, EIF2AK2, LNX1, VWA8,
GPR65, TWSG1, RFPL3, ZNF527, MSTN, DCLK1, GSDMA, PPP3R2, ZBED8, CUL4A, IER3IP1, KLRC3, TSN, JUND, LY75, FAM111A, SEC22B, JADE1, DPP8, ACBD3, HDAC9, GOLGA6L10, RAMAC, ATPSCKMT, AMFR,
VDAC2, GPM6B, LRRIQ4, UFM1, FBXO4, PPM1B, RNF2, EFEMP1, DPH6, TMEM92, POLR1D, SLC39A11, GASK1A, SUPT20H, PHRF1, TLR7, YY2, TBC1D4, SEC24B, SLC25A30, IRF8, ZNF627, SMG1, NPNT, IL15,
TNS3, AHSA2P, STAP1, SPOCK1, ARRDC3, RPS6KA5, MAB21L3, PHF20L1, SNX9, STX17, WTAP, OLIG1, GSPT2, EPCIP, MCIDAS, TRIM9, FLVCR1, PHC3, ALS2, C6orf132, NIP7, LRAT, KANSL2, MAP7, TCEAL4,
CLCN4, PPFIA1, XG, SUMF1, SMURF2, COG7, PTX3, LANCL1, ALG10, OTUD6B, SERINC3, CSPP1, CEP97, HNRNPLL, SDHB, MSL3, PSMG2, CSNK1G1, MDM4, FAM117B, CCDC93, SYNPO2, MAGEC1, PNPLA8, PRPF4,
CCDC34, RUFY2, FAM120C, GREB1, ELAPOR2, MME, B3GALT2, PCDH15, POU1F1
